# Early Childhood Epilepsy, Myoclonic

Organism: Homo sapiens
Source: DisGeNET, all sources
Class: Disease or Syndrome

Score 0.3 or more (8):
- PMP22 (peripheral myelin protein 22)
- POMC (proopiomelanocortin)
- SCN1A (sodium voltage-gated channel alpha subunit 1)
- SCN9A (sodium voltage-gated channel alpha subunit 9)
- STXBP1 (syntaxin binding protein 1)
- RAPGEF2 (Rap guanine nucleotide exchange factor 2)
- TNRC6A (trinucleotide repeat containing adaptor 6A)
- SAMD12 (sterile alpha motif domain containing 12)

UMLS: C0393695
